Organism: Homo sapiens
Source: Enrichr library Tabula Sapiens
Set type: marker genes of a cell type
Resource: https://tabula-sapiens-portal.ds.czbiohub.org/

Genes (100):
ACSL1 ACTG1 ALOX5AP ARPC3 ATP5F1E B2M BASP1 BCL2A1 BTG1 BTG2 CD55 CD63 CEBPB CEBPD CSF3R CST7 CXCL8 CYBA EIF1 ETS2 FCER1G FOS FPR1 FTH1 FTL
FYB1 G0S2 GCA H3-3A H3-3B HLA-A HLA-B HLA-C HLA-E IER2 IER3 IFITM2 IGSF6 IL1B IL1R2 IL1RN ITM2B IVNS1ABP LAPTM5 LITAF MCL1 MNDA MT-ATP6 MT-CO1 MT-CO2
MT-CO3 MT-CYB MT-ND1 MT-ND2 MT-ND3 MT-ND4 MT-ND5 MXD1 MYL12A MYL6 NAMPT NFKBIA NFKBIZ NIBAN1 OAZ1 PDE4B PFN1 PLAUR PLEK PNRC1 PPP1R15A PTPRC RGS2 RIPOR2 RNF149
S100A11 S100A12 S100A4 S100A6 S100A8 S100A9 S100P SAMSN1 SDCBP SERPINA1 SH3BGRL3 SLC25A37 SLC2A3 SOCS3 SOD2 SORL1 SRGN TMSB4X TNFAIP3 TPT1 TSPO TXNIP TYROBP ZFP36 ZFP36L1

Gene list: Lung-neutrophil
